GO term: pantothenate kinase activity
Species: Candidozyma auris
Database: Gene Ontology annotations
Description: Catalysis of the reaction: ATP + pantothenate = ADP + D-4'-phosphopantothenate.
Identifier: GO:0004594
Parent terms: is a kinase activity; is a phosphotransferase activity, alcohol group as acceptor
Aspect: molecular function
Evidence codes: IEA electronic annotation

Genes annotated directly (1):
- CJI97_004586: enables, IEA
